Set: Infection
Species: Homo sapiens
Database: Harmonizome dataset HuGE Navigator Gene-Phenotype Associations
Description: The state of being infected such as from the introduction of a foreign agent such as serum, vaccine, antigenic substance or organism. (Experimental Factor Ontology, EFO_0000544)
Set type: phenotype
Association: gene-phenotype associations by automated GWAS curation
Measurement: genetic association by text-mining

Genes (161):
ABCB1, ACE, ADH1B, ADH1C, ADRB2, BDNF, CBS, CBY1, CCL2, CCL3, CCL8, CD14, CFTR, COL1A1, COL3A1, COL5A1, COL5A2, CPT1A, CRH, CRHBP, CRHR1, CRHR2, CRP, CTLA4, CXCL8,
CXCR1, CYP19A1, CYP1A1, CYP2D6, CYP3A5, DHFR, EDN2, EPHX1, EPHX2, F2, F5, F7, FAS, FASLG, FCGR2A, FCGR3A, FCGR3B, FCN2, FUT2, GNB3, GSTM1, GSTP1, GSTT1, GSTT2, HFE,
HLA-A, HLA-B, HLA-C, HLA-DQA1, HLA-DQB1, HLA-DRB1, HLA-G, HRH4, HSD11B1, HSD17B7, HSPA14, HSPA1A, HSPA1B, HSPA1L, HSPA4, HSPA5, HSPA6, ICAM1, IFNG, IGF1, IGFBP3, IL10, IL10RA, IL10RB, IL12B,
IL13, IL15, IL18, IL1A, IL1B, IL1R1, IL1R2, IL1RAP, IL1RN, IL2, IL2RA, IL2RB, IL4, IL4R, IL5, IL6, IL6R, KL, LST1, LTA, MASP2, MBL2, MMP1, MMP2, MMP3,
MMP8, MMP9, MPO, MTHFD1, MTHFR, NAT1, NAT2, NFKB1, NFKBIE, NOD2, NOS3, NR3C1, PAFAH1B1, PAFAH1B2, PCDH19, PECAM1, PGR, PGRMC1, PGRMC2, PLA2G4A, PLAT, POLG, POMC, PON1, PON2,
PRRT2, PTCRA, PTGER2, PTGER3, PTGES, PTGFR, PTGS1, PTGS2, PTPN22, SCGB1A1, SCN1A, SCNN1A, SERPINE1, SERPINH1, SLC11A1, SLC23A1, SLC6A4, TCN2, TGFB1, TIMP3, TIMP4, TLR2, TLR3, TLR4, TLR7,
TLR8, TLR9, TNF, TNFRSF1A, TNFRSF1B, TRAF2, TREM1, TSHR, UGT1A1, UGT1A8, VEGFA
